microRNA set: Msl2
Species: Mus musculus
Database: miEAA, TransmiR Transcription factors precursor

microRNAs (49):
mmu-mir-193b, mmu-mir-1934, mmu-mir-6350, mmu-mir-1893, mmu-mir-6995, mmu-mir-6898, mmu-mir-1982, mmu-mir-5103, mmu-mir-7065, mmu-mir-3062, mmu-mir-6977, mmu-mir-1941, mmu-mir-686, mmu-mir-7073, mmu-mir-195a, mmu-mir-8105, mmu-mir-7056, mmu-mir-497a, mmu-mir-7024, mmu-let-7b, mmu-mir-5621, mmu-mir-101c, mmu-mir-101b, mmu-mir-5125, mmu-mir-3064,
mmu-mir-1271, mmu-mir-503, mmu-mir-497b, mmu-mir-7237, mmu-mir-322, mmu-mir-7036a, mmu-mir-351, mmu-mir-140, mmu-mir-128-1, mmu-mir-7654, mmu-mir-3068, mmu-mir-30e, mmu-mir-6546, mmu-mir-6947, mmu-let-7c-2, mmu-mir-7090, mmu-mir-7a-1, mmu-mir-6984, mmu-mir-3473d, mmu-mir-8112, mmu-mir-7227, mmu-mir-6944, mmu-mir-5620, mmu-mir-146b
